Set: Skin Erosion
Species: Homo sapiens
Database: Harmonizome dataset DisGeNET Gene-Disease Associations
Description: A discontinuity of the skin exhibiting incomplete loss of the epidermis, a lesion that is moist, circumscribed, and usually depressed. (Human Phenotype Ontology, HP_0200041)
Link: https://www.disgenet.org/browser/0/1/0/C3887524
Set type: disease
Association: gene-disease associations curated from genetic association studies
Measurement: genetic association by data aggregation from genome-wide association and other genetic association studies

Genes (209):
IKBKB, LMNA, HLA-DPB1, COL17A1, SMCHD1, AREG, POSTN, DSP, PIK3CA, BEST1, LAMA3, RMC1, CPB1, TNFSF15, SART3, PPIA, CTSB, ACR, MMP13, MMP14, VHL, SMARCA2, RTEL1, MAG, CD44,
BRCA1, CITED2, TERF2, MTX1, IL6, AIF1, RPE65, PRDX2, TP53, VDR, ARL6IP6, HSP90AA1, TERT, DNAAF19, SLC22A4, ATM, CRYGD, STATH, CASP8, NFKB2, COL2A1, SEMA6A, IL4, TPI1, CAPG,
IL10, IL2RB, IL17D, MMP2, CD46, PADI4, ABR, PRTN3, ITGA2, RAC1, NOS1AP, DPP4, TWNK, SOX5, CCL3, ADIPOQ, VEGFA, DMD, ATP2C1, ITGB4, MYDGF, THBS2, TBPL1, ASF1A, ZMPSTE24,
SH3BP2, CYLD, PLEC, OMP, GADD45G, MMP9, IL7, COMMD1, PRDM9, IL27, TNFRSF11A, JAK2, CSF1, LRP5, IL1B, HSPD1, TP63, LAMB3, CCL8, GDF15, NAXE, IL34, IL1RN, TRAP, CKAP4,
CXCL8, XRCC1, SPP1, SMARCA4, TNF, CD68, EXO1, EGF, CRP, ARSD, SPARC, TPO, TGFB1, EFL1, CLDN7, CDKN2A, NCOA5, F2RL1, IL17A, POLG, NOD2, IMPACT, MMUT, TIMP1, TSPO,
TGM5, TNFRSF25, ATR, S100A8, NBEAL1, HLA-DQA1, PTPN22, CHRM3, HAVCR1, SRI, ASCC2, HLA-DRB1, PMEL, SLC40A1, HLA-DMB, MAPK3, JUP, PKP1, NOX1, MPG, ARHGEF5, AHR, MMP8, CNN2, CLDN1,
IL32, S100A9, SRGAP1, CCN1, OSM, ATP6V1C1, RBM45, IL17B, TPX2, NFATC1, VCAM1, UVRAG, FOXP3, TIMD4, CLEC5A, TLR2, CXCL10, PHEX, CTSK, IRAK1, MMP3, OAS3, COMP, COL7A1, APOE,
HPX, IL23A, NOTCH1, IL36RN, SND1, CCL21, CCR2, ODF1, STAT3, SMUG1, MMP1, UBXN11, LAMC2, EMP1, H2AX, TNFRSF11B, CXCL13, VIM, THBS1, PCYT1A, WIF1, CSTA, CUX1, GZMA, HIF1A,
SLC7A5, IFNL1, CLEC1B, SYK, TNFSF11, TIMELESS, RAD51B, IL1A, SLC24A3
